# monoatomic anion transport

Organism: Candida parapsilosis CDC317
Source: Gene Ontology annotations
Aspect: biological process
Evidence codes: IEA electronic annotation

The directed movement of a monoatomic anion, into, out of or within a cell, or between cells, by means of some agent such as a transporter or pore. Monatomic anions (also called simple anions) are negatively charged ions consisting of exactly one atom.

Genes annotated directly (1):
- CPAR2_500760 (uncharacterized protein): acts upstream of or within, IEA

Further genes annotated to more specific terms (5):
- CPAR2_406420 (fluoride transporter)
- CPAR2_601040 (uncharacterized protein)
- CPAR2_806120 (uncharacterized protein)
- GEF2 (Gef2p)
- POR1 (porin)

Identifier: GO:0006820
Parent terms: is a monoatomic ion transport
Child terms with annotated genes: chloride transport (3); monoatomic anion transmembrane transport (2)
